microRNA set: cellular response to oxidative stress (GO:0034599)
Species: Arabidopsis thaliana
Database: miEAA, GO Annotations indirect mature

microRNAs (3):
ath-miR398c-3p ath-miR398a-3p ath-miR398b-3p
